ABC-type transporter activity
Drosophila melanogaster, Gene Ontology annotations

Primary active transporter characterized by two nucleotide-binding domains and two transmembrane domains. Uses the energy generated from ATP hydrolysis to drive the transport of a substance across a membrane.

Identifier: GO:0140359
Synonyms: ABC transporter; ABC-type efflux permease activity; ABC-type efflux porter activity; ABC-type transmembrane transporter activity; ABC-type uptake permease activity; ATP binding cassette transporter
Parent terms: is a ATPase-coupled transmembrane transporter activity
Child terms with annotated genes: ABC-type guanine transporter activity (2); ABC-type xenobiotic transporter activity (5); ABC-type oligopeptide transporter activity (1); ABC-type glutathione S-conjugate transporter activity (1); ABC-type heme transporter activity (3); ABC-type fatty-acyl-CoA transporter activity (1); ABC-type iron-sulfur cluster transporter activity (1); ABC-type 3',5'-cyclic GMP transmembrane transporter activity (1)
Aspect: molecular function
Evidence codes: IBA biological aspect of ancestor; IEA electronic annotation

Genes annotated directly: enables, IEA (39):
- Abca3 (ATP binding cassette subfamily A member 3)
- ABCB7 (ATP binding cassette subfamily B member 7)
- Abcd1 (ATP binding cassette subfamily D member 1)
- Abcd3 (ATP binding cassette subfamily D member 3)
- Atet (ABC transporter expressed in trachea)
- bw (brown)
- CG10226 (uncharacterized protein)
- CG11069 (uncharacterized protein)
- CG11147 (uncharacterized protein)
- CG1494 (uncharacterized protein)
- CG17646 (uncharacterized protein)
- CG1801 (uncharacterized protein)
- CG1824 (uncharacterized protein)
- CG31121 (uncharacterized protein)
- CG31213 (uncharacterized protein)
- CG3156 (uncharacterized protein)
- CG3164 (uncharacterized protein)
- CG31689 (uncharacterized protein)
- CG32091 (uncharacterized protein)
- CG42816 (uncharacterized protein)
- CG43672 (uncharacterized protein)
- CG4822 (uncharacterized protein)
- CG5853 (uncharacterized protein)
- CG6052 (uncharacterized protein)
- CG7806 (uncharacterized protein)
- CG8908 (uncharacterized protein)
- CG9663 (uncharacterized protein)
- CG9664 (uncharacterized protein)
- E23 (Early gene at 23)
- Eato (Engulfment ABC Transporter in the ovary)
- Hmt-1 (Heavy metal tolerance factor 1)
- ldd (lipid droplet defective)
- Mdr49 (Multi drug resistance 49)
- Mdr50 (Multi drug resistance 50)
- Mdr65 (Multi drug resistance 65)
- osy (oskyddad)
- snu (snustorr)
- st (scarlet)
- w (white)

Genes annotated directly: enables, IEA; IBA (13):
Cftr CG10505 CG11898 CG31792 CG31793 CG7627 CG9270 l(2)03659 MRP Mrp4 Mrp5 rdog Sur
